GO term: ethanolamine-phosphate cytidylyltransferase activity
Species: Schizosaccharomyces pombe
Database: Gene Ontology annotations
Description: Catalysis of the reaction: CTP + ethanolamine phosphate = diphosphate + CDP-ethanolamine.
Identifier: GO:0004306
Synonyms: CTP:ethanolamine-phosphate cytidylyltransferase activity; phosphoethanolamine cytidylyltransferase activity
Parent terms: is a cytidylyltransferase activity
Aspect: molecular function
Evidence codes: IBA biological aspect of ancestor; IEA electronic annotation

Genes annotated directly (1):
- ect1 (ethanolamine-phosphate cytidylyltransferase): enables, IEA; IBA
